genitalia development (GO:0048806)
Homo sapiens, miEAA, GO Annotations indirect mature

microRNAs (197):
hsa-let-7b-5p, hsa-let-7c-3p, hsa-let-7e-5p, hsa-let-7i-5p, hsa-miR-1207-5p, hsa-miR-1228-3p, hsa-miR-1231, hsa-miR-1234-3p, hsa-miR-124-3p, hsa-miR-1246, hsa-miR-127-5p, hsa-miR-1270, hsa-miR-1277-5p, hsa-miR-128-3p, hsa-miR-130b-5p, hsa-miR-1322, hsa-miR-149-5p, hsa-miR-154-3p, hsa-miR-154-5p, hsa-miR-155-5p, hsa-miR-16-5p, hsa-miR-181a-5p, hsa-miR-182-5p, hsa-miR-183-3p, hsa-miR-183-5p,
hsa-miR-185-5p, hsa-miR-186-5p, hsa-miR-1909-3p, hsa-miR-190a-3p, hsa-miR-192-5p, hsa-miR-193b-3p, hsa-miR-200b-3p, hsa-miR-200c-3p, hsa-miR-20a-5p, hsa-miR-21-5p, hsa-miR-215-5p, hsa-miR-216a-3p, hsa-miR-218-5p, hsa-miR-219a-5p, hsa-miR-2277-3p, hsa-miR-23a-3p, hsa-miR-26a-5p, hsa-miR-26b-5p, hsa-miR-30a-5p, hsa-miR-3140-3p, hsa-miR-3192-5p, hsa-miR-320a-3p, hsa-miR-324-5p, hsa-miR-329-3p, hsa-miR-335-3p,
hsa-miR-335-5p, hsa-miR-33a-3p, hsa-miR-346, hsa-miR-362-3p, hsa-miR-3620-3p, hsa-miR-3667-3p, hsa-miR-3681-3p, hsa-miR-3692-5p, hsa-miR-370-5p, hsa-miR-374a-5p, hsa-miR-377-3p, hsa-miR-3914, hsa-miR-3920, hsa-miR-3924, hsa-miR-3941, hsa-miR-412-3p, hsa-miR-4270, hsa-miR-4278, hsa-miR-4288, hsa-miR-429, hsa-miR-4292, hsa-miR-4300, hsa-miR-4306, hsa-miR-4307, hsa-miR-4427,
hsa-miR-4441, hsa-miR-4450, hsa-miR-4452, hsa-miR-4462, hsa-miR-4467, hsa-miR-451a, hsa-miR-454-3p, hsa-miR-4635, hsa-miR-4644, hsa-miR-4659a-3p, hsa-miR-4659b-3p, hsa-miR-4667-5p, hsa-miR-4680-3p, hsa-miR-4683, hsa-miR-4688, hsa-miR-4691-5p, hsa-miR-4700-5p, hsa-miR-4704-3p, hsa-miR-4731-5p, hsa-miR-4762-3p, hsa-miR-4763-3p, hsa-miR-4782-3p, hsa-miR-4787-5p, hsa-miR-484, hsa-miR-486-3p,
hsa-miR-487b-3p, hsa-miR-489-3p, hsa-miR-5011-5p, hsa-miR-504-5p, hsa-miR-516a-3p, hsa-miR-5186, hsa-miR-5187-3p, hsa-miR-5187-5p, hsa-miR-5189-3p, hsa-miR-5192, hsa-miR-5195-5p, hsa-miR-519a-3p, hsa-miR-526b-5p, hsa-miR-544a, hsa-miR-548a-5p, hsa-miR-548aa, hsa-miR-548ab, hsa-miR-548ac, hsa-miR-548ad-5p, hsa-miR-548ae-5p, hsa-miR-548ak, hsa-miR-548am-5p, hsa-miR-548ap-3p, hsa-miR-548ap-5p, hsa-miR-548aq-5p,
hsa-miR-548ar-5p, hsa-miR-548as-5p, hsa-miR-548au-5p, hsa-miR-548ay-5p, hsa-miR-548b-5p, hsa-miR-548bb-3p, hsa-miR-548bb-5p, hsa-miR-548c-5p, hsa-miR-548d-3p, hsa-miR-548d-5p, hsa-miR-548h-3p, hsa-miR-548h-5p, hsa-miR-548i, hsa-miR-548j-5p, hsa-miR-548o-5p, hsa-miR-548t-3p, hsa-miR-548u, hsa-miR-548w, hsa-miR-548y, hsa-miR-548z, hsa-miR-5589-5p, hsa-miR-559, hsa-miR-5591-5p, hsa-miR-578, hsa-miR-603,
hsa-miR-6083, hsa-miR-6085, hsa-miR-6090, hsa-miR-6132, hsa-miR-615-3p, hsa-miR-620, hsa-miR-624-3p, hsa-miR-632, hsa-miR-6721-5p, hsa-miR-6722-3p, hsa-miR-6726-5p, hsa-miR-6729-3p, hsa-miR-6730-3p, hsa-miR-6743-5p, hsa-miR-6749-3p, hsa-miR-6754-5p, hsa-miR-6766-3p, hsa-miR-6770-3p, hsa-miR-6777-3p, hsa-miR-6789-5p, hsa-miR-6791-5p, hsa-miR-6792-3p, hsa-miR-6793-3p, hsa-miR-6813-5p, hsa-miR-6820-5p,
hsa-miR-6824-5p, hsa-miR-6826-5p, hsa-miR-6827-5p, hsa-miR-6836-5p, hsa-miR-6857-5p, hsa-miR-6870-3p, hsa-miR-6875-3p, hsa-miR-7107-5p, hsa-miR-7161-5p, hsa-miR-759, hsa-miR-8065, hsa-miR-8084, hsa-miR-8087, hsa-miR-8089, hsa-miR-8485, hsa-miR-877-3p, hsa-miR-888-3p, hsa-miR-9-3p, hsa-miR-920, hsa-miR-92a-3p, hsa-miR-942-5p, hsa-miR-98-5p
